Organism: Xenopus laevis
Source: Xenbase phenotype annotations

Genes whose perturbation gives this phenotype (4):
- epha4.L (EPH receptor A4 L homeolog): morpholino injection PMID:27993984
- epha4.S (EPH receptor A4 S homeolog): morpholino injection PMID:27993984
- sipa1l3.L (signal induced proliferation associated 1 like 3 L homeolog): morpholino injection PMID:27993984
- sipa1l3.S (signal induced proliferation associated 1 like 3 S homeolog): morpholino injection PMID:27993984

Phenotype: abnormal development of lens
An abnormal development of the lens.
Identifier: XPO:0132187
